# Fanconi renotubular syndrome 2

Organism: Homo sapiens
Source: GenCC gene-disease validity submissions

Genes (1):
- SLC34A1 (solute carrier family 34 member 1): limited (autosomal recessive, Labcorp Genetics (formerly Invitae)) PMID:20335586

Shown not to apply (1):
- SLC34A1 : disputed evidence (autosomal recessive, ClinGen) PMID:8327470 PMID:20335586

Identifier: MONDO:0013247
